positive regulation of neuron projection arborization
Macaca mulatta, Gene Ontology annotations

Any process that activates or increases the frequency, rate or extent of the process in which the anatomical structures of a neuron projection are generated and organized into branches.

Identifier: GO:0150012
Synonyms: positive regulation of neurite arborization; positive regulation of neurite branching; positive regulation of neuron projection branching
Parent terms: is a positive regulation of cell projection organization; is a positive regulation of developmental process; is a regulation of neuron projection arborization
Regulates: positively regulates neuron projection arborization
Aspect: biological process
Evidence codes: IEA electronic annotation

Genes annotated directly (3):
- FZD4 (frizzled class receptor 4): involved in, IEA
- MAP3K13 (mitogen-activated protein kinase kinase kinase 13): involved in, IEA
- WNT5A (Wnt family member 5A): involved in, IEA
